Gene list: HC-1
Species: Homo sapiens
Database: Harmonizome dataset COSMIC Cell Line Gene CNV Profiles
Description: disease: leukemia, hairy cell (Cell Line Ontology, CLO_0003627)
Set type: cell line
Association: gene-cell line associations by copy number variation of gene across cell lines
Measurement: copy number variation by microarray

Low copy number (2):
ADAM6, ALG1L2
